IBSP (Homo sapiens): relations recorded in curated interaction databases

IBSP interacts with CENPJ (BioGRID) [PMID 33961781]; FAM9B (IntAct/BioGRID) [PMID 32296183]; FXYD3 (IntAct/BioGRID) [PMID 32296183]; IDE (BioGRID) [PMID 33961781]; METAP1 (BioGRID) [PMID 33961781]; METTL15 (BioGRID) [PMID 33961781]; PDP2 (BioGRID) [PMID 33961781]; PLXDC2 (BioGRID) [PMID 33961781]; PSMG2 (BioGRID) [PMID 33961781]; RSPRY1 (BioGRID) [PMID 33961781]; UBR1 (BioGRID) [PMID 33961781]; UBR2 (BioGRID) [PMID 33961781].